Organism: Homo sapiens
Source: Enrichr library Rare Diseases GeneRIF Gene Lists
Set type: genes associated with a disease
Resource: https://www.ncbi.nlm.nih.gov/gene/about-generif

Genes (21):
ATP13A2, CUX1, EPCAM, GAST, GCG, GLP1R, IAPP, INS, INSM1, INSM2, LHX2, LYVE1, NOTCH1, PDGFB, ROBO1, SERPINA1, SLC30A8, SLIT2, SST, THY1, YY1

Set: Metastatic insulinoma
